Organism: Homo sapiens
Source: ChEA3 tissue library, breast
Content: genes co-expressed with the factor in samples of this tissue

Co-expressed genes (300):
MED4, KGD4, UQCRB, SNRPG, MRPS14, CWC27, CMC1, ZCRB1, MRPL50, OARD1, SNRPF, EEF1AKMT2, SNRPE, TBCA, HMGB1, ENY2, CETN3, NFU1, IAH1, PSMC1, CCDC59, SS18L2, CCNH, SNRPB2, COX7C,
ZC3H15, PTRHD1, SRP14, MRPL33, ATP5MJ, LSM6, CACYBP, ATP5MG, LRRC75A, PPP2R3C, TIMM9, PRMT9, C1D, FUNDC1, RBM8A, RWDD1, SMNDC1, SSBP1, HPF1, BCCIP, AK6, RPF1, RPA3, YEATS4, POMP,
RPL36AL, TMA7, NUFIP1, MNAT1, EEF1AKMT1, CCDC25, SNRPD1, ABT1, CRIPT, MND1, NGDN, MRPS18C, MTCH2, THG1L, RTRAF, MCTS1, NOL7, ATP5F1E, NSA2, SNRPD3, MOB4, CFDP1, RPL27A, C1orf56, TRMT112,
MRPL1, SRSF7, PSMC6, FKBP3, CHCHD1, RBM17, HSF2, RPP40, TOMM7, MRFAP1L1, ZMAT2, MRPL11, COMMD6, RP9, SNW1, TMEM18, EEF1E1, ANP32B, RPS23, DUT, NDUFAF2, MRPS31, EXOSC9, RPL34, TMEM243,
ASNSD1, TSN, CAMLG, ATP5MC3, LSM3, UQCC5, RPL38, EIF3J, EBAG9, CENPS, TTF1, ASTE1, SPOP, HINT1, GRPEL1, RPL21, EED, SUMO1, ARL14EP, OSGEPL1, TTC32, EID1, RPS27A, TPRKB, PFDN4,
CBX3, NUDT17, ANKRD37, SRP19, NACA4P, NUDCD2, RPL36A, TAF1B, EXOSC3, TRMT10C, TMEM258, BLOC1S2, COX20, SEC61B, UQCC6, SUMO2, MBD4, MORF4L1, JAGN1, PSMG1, SET, ARL5A, GTF2F2, HMGN1P38, SOD1,
COX5A, MRPL35, SEM1, LLPH, NDUFS4, SKA2, SARNP, GTF2IRD1P1, POLE4, TMEM223, DBF4, GATC, COX7A2L, RP11-542C16.2, PRPF18, ARL13B, CCDC34, RPL31, ING2, CENPW, C11orf58, TMEM126B, CISD1, CDC26, CCDC43,
CZIB, MRPS9, MRPL51, PSMA4, ANAPC10, BARD1, RNASEH2C, MED7, SFXN4, HMGB1P5, EIF2S2, CFAP36, MAN1A2, FANCB, POC5, VRK1, TIMM8A, SMIM15, MCEE, TTC19, DSN1, TMEM126A, METTL14, PRPF40A, TEX30,
MTIF2, SUCLG1, ZCCHC10, ARL4A, KRT10-AS1, BRK1, GKAP1, C15orf61, MED31, NOAZFP, MSL2, PPP6C, RBMX2, RBIS, ACTR8, CCZ1B, RPS14, COX5B, RPL37A, RPL35A, ACOT13, MIS18A, UBE2D2, HMGB2, SUPT4H1,
RPS7P11, MOCS2, TIMM8B, C1orf52, TRMO, LRR1, PSMA7, TFAM, FMC1, PWP1, TCEAL1, JTB, MCUB, LSM5, SLU7, SRSF3, TIPIN, ZNF830, CSNK2B, RPF2, RPS25, PPA2, CDCA4, PPP2R5E, DNAJC25,
DNAJC8, VPS29, ORMDL1, NDUFB3, MTIF3, ARL6IP6, GMCL1, RPS3, NDUFA2, RBM3, ZNG1B, CCDC28A, EMG1, RPL21P44, FAM149B1, UBE2N, SYF2, IFT57, PPCS, RPL32, GMNN, TSEN34, LARP7, CDKN3, MRGBP,
RTF2, CENPQ, PWWP2A, PCLAF, SYNJ2BP-COX16, PSMD14, RRP15, PTPMT1, TRA2B, RPL24, EAPP, NUDT5, RAE1, RP11-178C3.6, PDCD2, SAP30, RABIF, DDX46, NOP58, DYNC1LI1, LSMEM2, BTF3L4, TIMCC, DUSP12, COX11

Transcription factor: XPA (XPA, DNA damage recognition and repair factor)
